Gene group: Glycosylphosphatidylinositol-N-acetylglucosaminyltransferase complex
Species: Homo sapiens
Database: HGNC gene groups
Description: References: PMID:16162815, PMID:32156170.
Identifier: HGNC group 2223

Members (7):
- PIGQ (phosphatidylinositol glycan anchor biosynthesis class Q)
- PIGH (phosphatidylinositol glycan anchor biosynthesis class H)
- PIGA (phosphatidylinositol glycan anchor biosynthesis class A)
- PIGC (phosphatidylinositol glycan anchor biosynthesis class C)
- PIGY (phosphatidylinositol glycan anchor biosynthesis class Y)
- DPM2 (dolichyl-phosphate mannosyltransferase subunit 2, regulatory)
- PIGP (phosphatidylinositol glycan anchor biosynthesis class P)
